# immunodeficiency 101

Organism: Mus musculus
Source: Alliance of Genome Resources disease annotations
Evidence codes: IEA electronic annotation

A primary immunodeficiency disease that is characterized by reactivation of varicella zoster virus (VZV) infection in adulthood after primary childhood infection with VZV and that has material basis in heterozygous mutation in the POLR3F gene on chromosome 20p11.

Associated genes (1):
- Polr3f (polymerase (RNA) III (DNA directed) polypeptide F): implicated via orthology, IEA based on POLR3F (Hsa)

Identifier: DOID:0061071
Synonyms: IMD101; immunodeficiency 101 varicella zoster virus-specific
Parent terms: is a autosomal dominant disease; is a primary immunodeficiency disease
